rno-miR-183-3p
Rattus norvegicus, miRDB v6.0

Method: targets predicted by MirTarget, scored from 50 to 100; a score above 80 is most likely real

Predicted targets, score 80 to 90 (48):
Ankrd40 Ankrd55 Azin1 Cdk2 Clcn3 Cpxm2 Crot Elavl2 Elavl4 Esf1 Fbxl3 Flnb Hs3st5 Il13ra1 Il1rl1 Inhbc Inpp5f Kcnab1 Kif20b Klhl9 Maea Marcks Mon2 Ncoa1 Ogt
Panx3 Pex5 Postn Ppfibp2 Ppm1a Ppp1r3a Ppp3cc Rab11a Rab9a Rb1cc1 Rhot1 Rpgrip1l Rpn2 Slc15a1 Smurf1 Stam Sulf1 Tmem126a Tmpo Tmtc4 Tslig2 Vkorc1l1 Vom2r32

Predicted targets, score 90 to 100 (18):
Bfar Colec10 Ctps2 Dcn Gtf2b Kdm5b Mis18bp1 Mpc1 Nfyb Pabpc6 Rbm25 Sec24b Sestd1 Siah1 Sos1 Tmed7 Tpk1 Vip
